# RNA polymerase III general transcription initiation factor activity

Organism: Candida albicans SC5314
Source: Gene Ontology annotations
Aspect: molecular function
Evidence codes: IBA biological aspect of ancestor; IEA electronic annotation

A general transcription initiation factor activity that contributes to transcription start site selection and transcription initiation of genes transcribed by RNA polymerase III. Factors required for RNA polymerase III transcription initiation include TFIIIA, TFIIIB and TFIIIC. RNA polymerase III transcribes genes encoding short RNAs, including tRNAs, 5S rRNA, U6 snRNA, the short ncRNA component of RNases P, the mitochondrial RNA processing (MRP) RNA, the signal recognition particle SRP RNA, and in higher eukaryotes a number of micro and other small RNAs, though there is some variability across species as to whether a given small noncoding RNA is transcribed by RNA polymerase II or RNA polymerase III.

Genes annotated directly (3):
- CAALFM_CR01420WA (transcription factor TFIIIB subunit): enables, IEA
- PZF1 (Pzf1p): enables, IEA
- TFC4 (transcription factor TFIIIC subunit): enables, IEA

Genes annotated directly: enables, IEA; IBA (4):
- CAALFM_C404510WA (transcription factor TFIIIC subunit)
- CAALFM_C401910WA (transcription factor TFIIIC subunit)
- BRF1 (transcription factor TFIIIB subunit)
- CAALFM_C110920WA (transcription factor TFIIIC subunit)

Identifier: GO:0000995
Synonyms: RNA polymerase III general initiation factor activity
Parent terms: is a general transcription initiation factor activity
